# ciliated cell of the bronchus, lung

Organism: Homo sapiens
Source: Human Reference Atlas ASCT+B tables
Organ: lung

Gene markers (9):
EPCAM, DYNLRB2, FXYD3, FOXJ1, ELF3, TUBB4B, RSPH1, TSPAN1, CDH1

Protein markers (3):
- CDHR3 (cadherin related family member 3)
- CDHR4 (cadherin related family member 4)
- FOXJ1 (forkhead box J1)

Located in: lobar bronchial epithelium; segmental bronchial epithelium; subsegmental bronchial epithelium
